# P2RY12

Organism: Homo sapiens
Source: Enrichr library BioPlex 2017
Set type: proteins that physically interact with the named protein or belong to its complex
Resource: http://bioplex.hms.harvard.edu/

Genes (47):
CRELD1 SACM1L MRS2 KIAA2013 SLC5A3 TMPPE TMEM161B ATP5F1B RNF170 LMBR1 CAV1 TMEM164 TTYH3 MT-ND1 TSPAN15 TM9SF3 YIPF3 ARL6IP5 MT-CO1 GEMIN6 C19orf25 ACP2 ITPR2 NME2P1 ECSIT
GOLGA5 TTC39A GOLPH3 GPHRA GEMIN8 BLVRA TNPO3 ARL10 EBP MFSD8 ATP5PD ACAD9 SLC39A1 APOB ATP5PB DYM FITM2 CERS6 PTRHD1 XPO4 CERS5 PTDSS2
